Organism: Homo sapiens
Source: Harmonizome
curated annotations of genes with biological processes

SLC4A11 (borate transport; The directed movement of borate into, out of or within a cell, or between cells, by means of some agent such as a transporter or pore. Borate is the anion (BO3)3-; boron is a group 13 element, with properties which are borderline between metals and non-metals. (Gene Ontology, GO_0046713))
BAG5, SNRNP70 (negative regulation of protein refolding; Any process that decreases the rate, frequency, or extent of protein refolding. Protein refolding is the process carried out by a cell that restores the biological activity of an unfolded or misfolded protein, using helper proteins such as chaperones. (Gene Ontology, GO_0061084))
CAMK1, FRMPD4, SHANK3 (positive regulation of synapse structural plasticity; Any process that activates, maintains or increases the frequency, rate or extent of synaptic structural plasticity. (Gene Ontology, GO_0051835))
LIAS (lipoate metabolic process; The chemical reactions and pathways involving lipoate, 1,2-dithiolane-3-pentanoate, the anion derived from lipoic acid. (Gene Ontology, GO_0009106))
FGFR2, WNT11 (lung-associated mesenchyme development; The biological process whose specific outcome is the progression of a lung-associated mesenchyme from an initial condition to its mature state. This process begins with the formation of lung-associated mesenchyme and ends with the mature structure. Lung-associated mesenchyme is the tissue made up of loosely connected mesenchymal cells in the lung. (Gene Ontology, GO_0060484))
LILRB2, LILRB4 (interleukin-10-mediated signaling pathway)
BTC, ERBB4, EREG, NRG1, NRG3 (ERBB4 signaling pathway)
GMPPB, MPI, PMM1, PMM2 (GDP-mannose biosynthetic process; The chemical reactions and pathways resulting in the formation of GDP-mannose, a substance composed of mannose in glycosidic linkage with guanosine diphosphate. (Gene Ontology, GO_0009298))
AASDHPPT, AASS (lysine biosynthetic process; The chemical reactions and pathways resulting in the formation of lysine, 2,6-diaminohexanoic acid. (Gene Ontology, GO_0009085))
TAPBP (peptide antigen stabilization; Any process involved in maintaining the structure and integrity of a peptide antigen and preventing it from being degraded. (Gene Ontology, GO_0050823))
FOXP2 (caudate nucleus development; The progression of the caudate nucleus over time from its initial formation until its mature state. The caudate nucleus is the C-shaped structures of the striatum containing input neurons involved with control of voluntary movement in the brain. (Gene Ontology, GO_0021757))
CRH, HCRTR2, NLGN1 (regulation of circadian sleep/wake cycle, wakefulness; Any process that modulates the rate, frequency, or extent of the wakeful phase of the circadian sleep/wake cycle. The wakeful phase is the part of the circadian sleep/wake cycle where the organism is not asleep. (Gene Ontology, GO_0010840))
CEACAM1, FCGR2B, NCKAP1L (regulation of cytotoxic T cell degranulation)
EVI2B, INPP5D (regulation of neutrophil differentiation; Any process that modulates the frequency, rate or extent of neutrophil differentiation. (Gene Ontology, GO_0045658))
AGXT, AGXT2, HOGA1 (glyoxylate catabolic process; The chemical reactions and pathways resulting in the breakdown of glyoxylate, the anion of glyoxylic acid, HOC-COOH. (Gene Ontology, GO_0009436))
HOXA1, TBX1, TWIST1 (outer ear morphogenesis; The process in which the anatomical structures of the outer ear are generated and organized. The outer ear is the part of the ear external to the tympanum (eardrum). It consists of a tube (the external auditory meatus) that directs sound waves on to the tympanum, and may also include the external pinna, which extends beyond the skull. (Gene Ontology, GO_0042473))
ACKR3 (preganglionic parasympathetic fiber development)
DHFR2, DPYD, DTYMK, TK1 (thymidine metabolic process; The chemical reactions and pathways involving thymidine, deoxyribosylthymine thymine 2-deoxyriboside, a deoxynucleoside very widely distributed but occurring almost entirely as phosphoric esters in deoxynucleotides and deoxyribonucleic acid, DNA. (Gene Ontology, GO_0046104))
LHX1, MTHFD1, MTHFD1L, NIPBL, TBX1 (embryonic viscerocranium morphogenesis; The process in which the anatomical structures of the viscerocranium are generated and organized during the embryonic phase. The viscerocranium is the part of the skull comprising the facial bones. (Gene Ontology, GO_0048703))
ACSF3 (malonate catabolic process; The chemical reactions and pathways resulting in the breakdown of malonate, the propanedioate ion. (Gene Ontology, GO_0090410))
ANAPC1, ANAPC2, CDC23, CDC27, TACC3 (metaphase/anaphase transition of cell cycle; The cell cycle process in which a cell progresses from metaphase to anaphase as part of the cell cycle. (Gene Ontology, GO_0044784))
CR1, IL1B, PHB1, TREM2 (positive regulation of complement activation; Any process that activates or increases the frequency, rate or extent of complement activation. (Gene Ontology, GO_0045917))
BCO2 (terpene metabolic process; The chemical reactions and pathways involving terpenes, any of a large group of hydrocarbons that are made up of isoprene (C5H8) units which may be cyclic, acyclic or multicyclic, saturated or unsaturated, and may contain various functional groups. (Gene Ontology, GO_0042214))
EIF2AK4, GCN1, IMPACT, MAP3K20 (GCN2-mediated signaling)
CNBP (G-quadruplex DNA formation)
CTH (protein sulfhydration; The modification of a protein amino acid by the addition of sulfur. (Gene Ontology, GO_0044524))
ACTMAP, METAP1, METAP2 (protein initiator methionine removal; The protein modification process in which the translation-initiating methionine or formylmethionine residue is removed from a protein. (Gene Ontology, GO_0070084))
DYNLT2B, TTC21B (regulation of intraciliary retrograde transport)
HMGB1 (regulation of restriction endodeoxyribonuclease activity)
ABCA13, NLGN1, ROCK1, TOR1A (regulation of synaptic vesicle endocytosis; Any process that modulates the frequency, rate or extent of synaptic vesicle endocytosis. (Gene Ontology, GO_1900242))

Collection: GO Biological Process Annotations 2023
